FOXE1 (forkhead box E1)
Homo sapiens, ChEA3 tissue library, adipose

Content: genes co-expressed with the factor in samples of this tissue

Co-expressed genes (300):
EPHA5, AC008268.2, BDNF, HOXB9, TRPC4, CCR10, AFAP1, KCNQ5, MYOCD, NTN4, EDIL3, CTPS1, FRMPD4, RPS23P3, PTTG1, CHRM2, KIF18A, ATP6V0CP3, GREM1, UBE2T, HDGFP1, ZNF560, CDH10, RAB3B, BEX1,
RP11-252A24.8, PLEKHN1, TNFRSF11B, ST6GALNAC5, HMSD, MICAL2, CKAP2L, FAM3C2P, CNTNAP1, RP11-77K12.1, LOXL3, CT62, CALU, RAD51, RP11-578F21.10, DEPDC1, ATAD2, EPGN, BRIP1, TAF7L, KIF23, PBK, RBBP8, THAP10, NEIL3,
RELN, C17orf100, CDK1, PFKP, STC2, CENPM, GAPDH, FMN2, HOXC8, NTF3, CEP55, MND1, RPL7AP28, KIF11, MELK, CTC-455F18.3, MICB, PARPBP, DTL, LYPD1, VEGFC, C11orf87, DUX4L26, TTK, AC243687.1,
HSP90B1, TMEM190, PENK, FSTL1, TROAP, CTB-60B18.22, RELL2, PNMA2, NEK2, DEPDC7, TMEM200A, ASPHD1, GRIK2, EXT1, FOXL1, SPINK4, LOXL2, CENPK, ULBP2, TYMS, HMMR, PRRX2, RGS7, HSPA13, DIAPH3,
TMSB15A, TMEM217, PPP1R3C, FAM167A, PLEK2, RP11-178C3.8, NGF, CCIN, C9orf50, WDHD1, NUSAP1, NUF2, RUMY3, RAD51AP1, SLC7A11, CBX1, RP11-520B13.8, CENPU, RIBC2, BASP1, BDKRB1, FBXO5, E2F1, STYK1, CKAP2,
PRKCA, PIMREG, ZNF732, RP11-501C14.7, UBE2C, PRC1, ZWINT, CDT1, TICRR, CCNB2, MCM4, AL109927.1, E2F8, RAD54L, LMAN1, RPL29P19, PXDN, ARSJ, SGTB, SLC7A1, P4HA1, RUMY2, PLK4, ARHGAP11A, HASPIN,
RPLP0P7, EIF2S2, TMEM132A, CENPW, RAI14, SLC1A1, RP11-731J8.1, CDC6, PIP5K1A, CKAP4, HHIPL1, POGLUT2, RNASEH2CP1, IKBIP, UBA52P6, DBH, CENPE, CENPF, ASF1B, RP5-862P8.3, KIF15, SCUBE3, WNK4, CCDC89, NPM1P31,
GALNT5, DCBLD1, UGDH, TGFBI, SPDL1, CDC25A, SSTR1, RP11-193E15.4, FAM201B, GLTP, AC004692.5, ZFP69B, ITGA5, GSDME, KIF2C, PDIA3, CENPA, LRP12, ECT2, CDH2, FOXD1, ZWILCH, NUDT11, SARDH, MEAK7,
ATP6V1G3, ERCC6L, LRRC59, EME1, FN1, TPM2, HAS2, RP11-114H7.1, ASB1, RPL36AP26, TCF19, NCAPD2, HK1, PDCD1LG2, KPNA2, RP11-57B24.1, EMILIN1, NAT14, FZD7, DPY19L1, MCFD2, RP11-475E11.9, CKS2, ZG16B, GTSE1,
DRAM1, HNRNPA1P10, BUB1, QSOX1, PDIA4, TSSK5P, CDCA4, KIF14, P4HA3, RPL18AP8, ADAMTS6, TEDC2, IFNWP19, ENO2, PRR11, KLF16, KLF17P2, KCNK2, GNPNAT1, SLC35E1P1, CIP2A, NCAPG, POC1A, BTG4, RP11-611L7.2,
SKA3, MARCHF4, TMEM263, ORC1, C12orf75, FZD8, FOXM1, FTCD, SAMD15, CLIC4, REXO2, PRPH2, LOC102724560, INHBA, AC004129.7, CLSTN1, KIF20B, CCL7, NLGN4Y, SMC4, RPL7P13, C8orf88, NPPB, FANCB, TK1,
CCNE1, AC108463.2, TWNK, TPI1, BLM, WDR54, DDAH1, YIPF5, RP11-381E24.1, DLGAP5, POLE2, MCM2, TARS1, ANLN, GINS2, KIF7, DDIAS, TOP2A, PDLIM4, MB21D2, ZNF887P, CENPO, PLOD1, CCNA2, AC037459.4
